HIF2PUT
Homo sapiens, LncTarD

Positively regulated targets (1):
- HIF-2alpha: Osteosarcoma, cell proliferation(-);cell migration(-);cell invasion(-); PMID 30966832
